Organism: Homo sapiens
Source: Human Protein Atlas

Genes (2263):
AADAT, AAK1, AAMP, ABCA1, ABCA12, ABCA7, ABCB1, ABCB11, ABCB4, ABCB6, ABCC1, ABCC3, ABCC4, ABCC5, ABCC6, ABCC9, ABCG2, ABHD3, ABI1, AC005726.1, ACKR3, ACOT9, ACP4, ACSS2, ACTL10,
ACTN1, ACTR10, ACTR6, ADA, ADAM10, ADAM12, ADAM23, ADAM28, ADAM33, ADAMTS1, ADAMTS2, ADAMTSL4, ADAP1, ADCK5, ADCY3, ADCY4, ADCY5, ADCY7, ADCY8, ADCY9, ADD1, ADD2, ADD3, ADGRA2, ADGRB2,
ADGRD1, ADGRE5, ADGRG2, ADGRG7, ADGRL2, ADH1A, ADH1B, ADH1C, ADH7, ADK, ADORA1, ADORA2A, ADORA2B, ADPRHL1, ADRA1B, ADRB2, ADRM1, ADSS2, AFAP1L2, AFDN, AFM, AGER, AGRN, AGTPBP1, AHNAK,
AHNAK2, AIFM2, AJM1, AKAP10, AKAP11, AKAP12, AKAP5, AKR1B10, AKR1B15, AKT3, AKTIP, ALDH3A1, ALK, ALOX15B, ALOXE3, ALPG, ALPI, ALPP, AMACR, AMDHD1, AMER1, AMER2, AMIGO2, AMPH, ANK2,
ANK3, ANKEF1, ANKFN1, ANKIB1, ANKLE2, ANKRA2, ANKRD13A, ANKRD13B, ANKRD30BL, ANKRD35, ANKRD42, ANKRD45, ANKS1B, ANO1, ANO10, ANO2, ANO6, ANPEP, ANXA1, ANXA13, ANXA2, ANXA3, AP2M1, APBB1, APBB1IP,
APC, APLP1, APMAP, APOBR, APOD, APOLD1, APPL1, AQP1, AQP10, AQP11, AQP3, AQP4, AQP5, ARAF, ARAP1, ARF1, ARHGAP15, ARHGAP17, ARHGAP18, ARHGAP19, ARHGAP21, ARHGAP22, ARHGAP23, ARHGAP24, ARHGAP29,
ARHGAP33, ARHGAP36, ARHGAP40, ARHGAP45, ARHGAP9, ARHGDIG, ARHGEF1, ARHGEF11, ARHGEF12, ARHGEF15, ARHGEF17, ARHGEF18, ARHGEF26, ARHGEF28, ARHGEF40, ARHGEF5, ARHGEF6, ARID1B, ARID4A, ARID5B, ARK2C, ARL13A, ARL14EP, ARL4C, ARL9,
ARMCX5, ARMH1, ARMH4, ARPC5, ARRB2, ARRDC4, ARVCF, ASAP1, ASAP2, ASB5, ASGR2, ASH2L, ASIC1, ASPM, ASPSCR1, ATG13, ATG14, ATG3, ATG7, ATIC, ATOX1, ATP10D, ATP12A, ATP13A3, ATP13A5,
ATP1A1, ATP1B3, ATP23, ATP2A2, ATP2B1, ATP2B3, ATP2B4, ATP2C2, ATP4B, ATP6V0A2, ATP6V1D, ATP6V1H, ATP8A2, ATP8B1, ATP8B2, ATXN10, ATXN3, ATXN7L3, AUTS2, AVEN, AVPI1, AXIN2, AXL, B2M, B3GALT2,
BACE1, BAG5, BAIAP2, BAIAP2L1, BANK1, BASP1, BAX, BBOF1, BCAR1, BCAR3, BCDIN3D, BCL2L12, BCL6B, BCORL1, BCR, BDKRB2, BEND6, BFSP1, BFSP2, BICD2, BIN2, BLNK, BLVRB, BMP2, BMPR2,
BMX, BOC, BORCS5, BRAF, BRSK1, BRWD1, BSDC1, BTBD10, BTBD18, BTK, BTN2A1, BTN3A3, BTRC, BZW2, C11orf42, C12orf60, C14orf93, C17orf58, C19orf33, C19orf38, C1orf116, C1orf35, C1orf54, C1orf74, C1QBP,
C20orf141, C20orf173, C22orf15, C2CD2L, C2orf72, C3orf38, C8A, C8orf33, C9orf153, CA14, CA9, CACNA1C, CACNA1E, CACNA1I, CACNA2D2, CADM1, CADM4, CALCRL, CALD1, CALHM4, CALML5, CALN1, CAMK2A, CAMK2B, CAMK2D,
CAMK2G, CAP2, CAPS, CAPSL, CARMIL1, CASKIN2, CASP4, CASP7, CAST, CATSPER2, CAV3, CAVIN1, CAVIN2, CAVIN3, CAVIN4, CC2D1A, CCBE1, CCDC107, CCDC112, CCDC124, CCDC136, CCDC15, CCDC154, CCDC24, CCDC28A,
CCDC32, CCDC59, CCDC62, CCDC66, CCDC69, CCDC8, CCDC81, CCDC88A, CCDC93, CCDC97, CCKAR, CCKBR, CCN5, CCNT2, CCNYL1, CCR2, CCR3, CCR4, CCR9, CCRL2, CCT3, CD109, CD163, CD164L2, CD180,
CD2, CD200R1, CD226, CD248, CD274, CD28, CD2AP, CD300A, CD300LB, CD33, CD34, CD37, CD38, CD3E, CD3G, CD4, CD40, CD40LG, CD44, CD46, CD47, CD48, CD79B, CD81, CD83,
CD84, CD86, CD8A, CD8B, CD9, CD93, CD99L2, CDAN1, CDC42BPA, CDC42EP1, CDC42EP3, CDC42EP4, CDCA4, CDH1, CDH13, CDH15, CDH2, CDH26, CDH3, CDH4, CDH5, CDH6, CDH8, CDIPT, CDK16,
CDK2, CDK5, CDK7, CDRT15, CDV3, CEACAM5, CEACAM7, CEBPE, CELSR1, CEMIP2, CEP15, CEP55, CEP76, CFAP126, CFAP157, CFAP299, CFAP418, CFAP97D1, CFL1, CFL2, CFLAR, CGN, CHD8, CHIC2, CHMP2A,
CHRM3, CHRM4, CHRNA1, CHRNA2, CHRNA3, CHRNA5, CHRND, CIAO3, CIB1, CIB3, CIMIP6, CIP2A, CKAP5, CLCA2, CLCA4, CLCN5, CLCN6, CLDN19, CLDN2, CLDN20, CLDN23, CLDN4, CLEC1A, CLEC2A, CLEC4F,
CLEC5A, CLIC2, CLIC4, CLIC5, CLIP2, CLMB, CLTA, CLTB, CLUL1, CMKLR2, CMTM4, CMTM7, CMYA5, CNGA1, CNGA4, CNGB1, CNKSR2, CNNM1, CNNM4, CNOT12, CNP, CNPY3, CNR1, CNTRL, COBL,
COG3, COL17A1, COL4A5, COL5A3, COL6A2, COLQ, COMMD4, COMTD1, COPRS, COQ7, CORIN, CORO1B, CORO2A, CORO2B, COX6B2, CPA4, CPEB3, CPNE9, CPPED1, CPZ, CR1, CRCP, CREB3, CREB5, CRHR2,
CRIP1, CRIP2, CRK, CRLF2, CRLF3, CROCC, CRTC1, CRYAB, CRYBG3, CRYL1, CSAD, CSDE1, CSF1, CSF1R, CSMD3, CSNK1D, CSPG4, CSPG5, CST6, CTNNA1, CTNNB1, CTNND1, CTSF, CTSV, CTTN,
CTXN1, CUEDC1, CUEDC2, CUTA, CWH43, CX3CL1, CX3CR1, CXADR, CXCR2, CYB5D2, CYBC1, CYBRD1, CYFIP2, CYP20A1, CYP2C18, CYP2C8, CYP2C9, CYTH2, CYTH4, DAAM1, DAB2, DAG1, DAGLB, DAW1, DBN1,
DBNL, DCAF16, DCBLD2, DCHS1, DCHS2, DCT, DCUN1D2, DDAH1, DDIAS, DDIT4L, DDR1, DDR2, DDX3X, DDX3Y, DDX4, DDX6, DDX60L, DEGS1, DENND6B, DFFA, DGKB, DGKG, DGKH, DHDDS, DHRS7B,
DIAPH1, DIAPH3, DIO2, DIP2A, DIRAS1, DIS3L, DISP1, DLG1, DLG2, DLG4, DLGAP3, DLL1, DLL3, DMWD, DNAAF4, DNAH6, DNAJA4, DNAJB13, DNAJB4, DNAJC6, DNAJC9, DOCK1, DOCK4, DOCK8, DOK2,
DOK3, DPCD, DPYSL2, DRC4, DRC8, DRD1, DRD4, DRP2, DSC2, DSC3, DSEL, DSG2, DSTN, DTX2, DUS1L, DUSP15, DVL1, DVL3, DXO, DYNC1LI1, DYSF, ECSCR, EDIL3, EDNRA, EDNRB,
EEF1AKMT1, EEF2, EFHC1, EFNB1, EFR3A, EFR3B, EGFR, EHBP1, EHBP1L1, EHD1, EHD2, EHD3, EHD4, EIF2B2, EIF4B, EIF5, EIF5A, EIF5AL1, EIF5B, ELAPOR1, ELMO3, ELN, EMP3, ENAH, ENC1,
ENG, ENKD1, ENO1, ENO2, ENO3, ENOX1, ENOX2, ENSG00000241690, ENSG00000249967, ENSG00000250424, ENSG00000251537, ENSG00000256500, ENSG00000264668, ENSG00000265118, ENSG00000268465, ENSG00000285130, ENSG00000285526, ENSG00000285947, ENSG00000288520, ENSG00000288684, EPB41, EPB41L1, EPB41L2, EPB41L3, EPB41L4A,
EPB41L4B, EPB41L5, EPCAM, EPHA2, EPHA3, EPHA5, EPHB1, EPHB2, EPN1, EPOR, EPS8, EQTN, ERAP1, ERBB2, ERBB3, ERBIN, ERC1, ERCC4, ERF, ERMN, ERVFRD-1, ESYT2, ETAA1, ETNK1, ETS2,
EVA1A, EVA1B, EVC2, EVI2A, EVI2B, EXOC1, EXOC3, EXOC3L1, EXOC7, EYS, EZR, F2RL1, F2RL3, FABP2, FABP3, FABP5, FADS2, FAIM, FAM161B, FAM163B, FAM171A1, FAM186A, FAM193A, FAM194C, FAM209A,
FAM47E, FAM47E-STBD1, FAM53A, FAS, FASN, FBLN2, FBLN5, FBLN7, FBN1, FBP2, FBRSL1, FBXL2, FBXO16, FBXO38, FBXO41, FBXO45, FBXW11, FCAR, FCGBP, FCGR1A, FCGR2A, FCGR2C, FCHSD2, FCMR, FER1L5,
FER1L6, FFAR1, FFAR4, FGD1, FGD5, FGR, FHIT, FHL1, FILIP1, FILIP1L, FKBP2, FLACC1, FLAD1, FLCN, FLNA, FLNB, FLNC, FLOT1, FLOT2, FLRT3, FLT1, FLT4, FMN2, FMNL2, FMNL3,
FNBP1, FPR3, FRMD3, FRMD7, FRMD8, FRS2, FSCN1, FSD1L, FTCD, FUT2, FXYD3, FYB1, FYN, FZD1, FZD4, FZD6, GAB1, GAB2, GABARAPL1, GABBR1, GABRA1, GABRA2, GABRA3, GABRA5, GABRG1,
GABRG3, GAD1, GADL1, GAGE1, GAGE10, GAGE12B, GAGE12C, GAGE12D, GAGE12E, GAGE12F, GAGE12G, GAGE12H, GAGE12J, GAGE13, GAGE2A, GALNT10, GALNT11, GALNT12, GALR1, GAP43, GAPDH, GAPT, GAPVD1, GAS2, GAS2L1,
GAS7, GBP4, GCA, GCC1, GCLM, GDE1, GDI1, GDI2, GFI1B, GFOD1, GFRA2, GFRA3, GFRAL, GGTA1, GHR, GINM1, GIPC1, GJB7, GJC1, GJC2, GLDN, GLO1, GLP1R, GLP2R, GLRA1,
GLRA2, GLRA3, GLRX, GLUL, GMIP, GNAI2, GNAL, GNAQ, GNAS, GNB1, GNB2, GNB3, GNB4, GNG2, GP6, GP9, GPBP1, GPBP1L1, GPC1, GPC3, GPC4, GPI, GPR142, GPR143, GPR148,
GPR156, GPR157, GPR160, GPR171, GPR173, GPR174, GPR183, GPR20, GPR27, GPR37L1, GPR50, GPR63, GPR75, GPRC5A, GPRC5C, GPRIN1, GPRIN2, GPX8, GRAMD1A, GRAMD1B, GRAMD1C, GRAP2, GRB7, GRID2IP, GRIK1,
GRIK5, GRIN2B, GRK3, GRK4, GRK5, GRPR, GSDMA, GTSE1, GUCA1A, GUCA1ANB-GUCA1A, GUK1, GYPA, GYPC, HAPLN3, HARBI1, HAS1, HAUS7, HCFC2, HCK, HCLS1, HCRTR2, HCST, HEG1, HELZ, HENMT1,
HERC2, HERPUD1, HFE, HIF3A, HINT1, HIP1R, HLA-A, HLA-E, HMGCS1, HMOX1, HOMER3, HPS3, HPS4, HRH1, HS6ST2, HS6ST3, HSBP1, HSFX1, HSFX2, HSH2D, HSP90AB1, HSPB1, HTR1B, HTR7, HTRA1,
HUNK, HYCC1, HYI, HYLS1, ICAM1, ICAM2, ICOS, ICOSLG, IDH3G, IFFO2, IFIT5, IFITM1, IFITM5, IFNGR1, IFRD1, IGF1R, IGFL2, IGFLR1, IGKV3-11, IGKV3-15, IGKV3-20, IGKV3-7, IGKV3D-11, IGKV3D-15, IGKV3D-20,
IGKV3D-7, IGKV3OR2-268, IKZF5, IL10RA, IL11RA, IL12RB1, IL12RB2, IL13RA2, IL15RA, IL16, IL17RB, IL1R1, IL1RAPL2, IL21R, IL2RG, IL31RA, IL33R, IL36G, IL4R, IL6ST, IL7R, ILDR2, IMPG1, INPP5A, INSR,
INTS12, IPCEF1, IQCE, IQGAP1, IQGAP2, IRAG2, IRAK4, IRS1, ISLR, ITGA2B, ITGA3, ITGA4, ITGA7, ITGA8, ITGA9, ITGAX, ITGB1, ITGB2, ITGB3, ITGB4, ITGB5, ITGB7, ITGB8, ITM2A, ITPRID2,
ITSN1, ITSN2, IYD, JAG1, JAK2, JAK3, JAM2, JAML, JMJD4, JPT2, JUP, KANK1, KANK3, KANSL2, KARS1, KATNB1, KCNA6, KCNA7, KCNAB1, KCNB2, KCNE3, KCNG4, KCNH8, KCNJ13, KCNJ15,
KCNJ3, KCNK17, KCNK6, KCNK7, KCNK9, KCNN2, KCNN3, KCNN4, KCNQ1, KCNS1, KCNS3, KCNT1, KCNU1, KCNV1, KDF1, KEL, KIAA1328, KIAA1958, KIF14, KIF17, KIF19, KIF21B, KIF26A, KIF26B, KIF5A,
KISS1R, KIT, KLC1, KLC2, KLF9, KLHDC7B, KLHL41, KLHL5, KLHL6, KLHL7, KLK7, KLRC1, KLRC2, KLRF1, KLRK1, KMT2D, KMT5B, KNDC1, KNSTRN, KNTC1, KPLCE, KPTN, KRABD5, KRT75, KRT77,
KRTAP25-1, L1CAM, LAIR1, LAMA4, LAMC1, LAMP2, LAMTOR1, LAPTM4A, LASP1, LAT, LAT2, LAX1, LCP1, LCTL, LDB2, LEMD1, LENG1, LEP, LEPR, LGALS3, LGALS4, LGALS8, LGR6, LHCGR, LHFPL2,
LILRA6, LILRB3, LIMA1, LINGO1, LIPI, LIPJ, LITAF, LMCD1, LMOD2, LMTK2, LNX2, LONRF1, LONRF3, LOXHD1, LPAR3, LPAR4, LPAR6, LPIN1, LPIN2, LPP, LRAT, LRCH2, LRFN2, LRP1, LRP11,
LRP12, LRRC15, LRRC26, LRRC45, LRRC46, LRRC69, LRRC7, LRRC9, LRRFIP1, LRRFIP2, LRRIQ3, LRTM3, LSMEM2, LSR, LST1, LTB4R2, LUZP1, LUZP2, LY6K, LY9, LYN, LYPD1, LYST, LZTS1, LZTS2,
MACF1, MADD, MAK, MAMDC2, MAP2, MAP2K1, MAP2K7, MAP3K12, MAP3K21, MAP3K6, MAP3K7, MAP4, MAP4K1, MAP4K5, MAP7D3, MAPK8IP1, MAPK9, MAPT, MARCHF10, MARCHF7, MARCKS, MARCKSL1, MARK2, MAS1L, MAT2B,
MATCAP2, MBP, MC5R, MCAM, MCEMP1, MCF2, MCHR2, MCOLN1, MCTS1, MCTS2, MDGA1, ME1, MEFV, MEGF10, MERTK, MET, METAP1, METAP2, METTL25, MFSD1, MFSD2A, MGAT4C, MICAL1, MICAL2, MICAL3,
MICB, MIEN1, MIMS2, MISP, MKLN1, MKRN3, MLF1, MLF2, MLIP, MLKL, MLNR, MMACHC, MME, MMP10, MMP15, MMP24, MMP25, MNMIP1, MORN3, MPHOSPH8, MPHOSPH9, MPI, MPIG6B, MPL, MPP1,
MPZL1, MR1, MRGPRF, MRNIP, MRPL42, MRPL44, MRPL58, MS4A1, MS4A12, MS4A14, MS4A15, MSLN, MSN, MTCP1, MTM1, MTPN, MTSS1, MUC1, MUC20, MYH11, MYH9, MYL4, MYLK, MYO10, MYO1B,
MYO1C, MYO1E, MYO1G, MYO3A, MYO5B, MYO9A, MYOF, N4BP2, NAA35, NAB1, NAIF1, NALCN, NAP1L2, NAPG, NCAM1, NCAM2, NCK1, NCKAP1L, NCKAP5, NCKIPSD, NCOA1, NCS1, NDC1, NDRG4, NECTIN2,
NECTIN4, NEDD4, NEK3, NEO1, NEXN, NF1, NF2, NFAM1, NFE2L2, NFKBID, NFX1, NGEF, NGFR, NHERF1, NHERF2, NHSL2, NHSL3, NIBAN1, NIBAN2, NID2, NINJ2, NKPD1, NKTR, NKX2-8, NLGN1,
NLRC4, NLRX1, NMB, NMBR, NME5, NMT1, NMT2, NMUR2, NOAZFP, NOS1, NOTCH2, NOTCH3, NOXRED1, NPAP1, NPFFR2, NPL, NPR1, NPTN, NPTXR, NRAS, NRCAM, NRP2, NRSN1, NRXN1, NSD1,
NSFL1C, NT5C1B, NT5C1B-RDH14, NT5E, NTNG1, NTNG2, NTRK2, NTSR1, NUDCD3, NUMB, NUP35, NUS1, OAS3, OBSCN, OCA2, OCLN, OCM, OCM2, ODR4, OGT, OLFM4, OLIG2, OLR1, OPHN1, OPN3,
OPRK1, OR10P1, OR13C2, OR13C5, OR13C9, OR2C3, OR6B2, OR6B3, OR6C6, OSBPL10, OSBPL6, OSBPL7, OSCAR, OSR2, OTOP2, OTULIN, OXGR1, P2RX5, P3H3, PACS1, PACSIN2, PACSIN3, PAFAH1B2, PAG1, PAIP1,
PAK1, PAK4, PALLD, PALM, PALM2AKAP2, PALM3, PALMD, PALS1, PANX1, PANX2, PAQR8, PARD3, PARD6A, PARD6B, PARD6G, PARP6, PARVB, PAWR, PCBD2, PCDH11X, PCDH11Y, PCDH15, PCDH17, PCDH7, PCDHA1,
PCDHA12, PCDHA4, PCDHA5, PCDHA8, PCDHB1, PCDHB11, PCDHB12, PCDHB16, PCDHB4, PCDHB5, PCDHGA1, PCDHGA10, PCDHGA11, PCDHGA12, PCDHGA2, PCDHGA3, PCDHGA4, PCDHGA5, PCDHGA6, PCDHGA7, PCDHGA8, PCDHGA9, PCDHGB1, PCDHGB2, PCDHGB3,
PCDHGB4, PCDHGB5, PCDHGB6, PCDHGB7, PCDHGC3, PCDHGC4, PCDHGC5, PCLO, PCMTD1, PDAP1, PDCD7, PDE3A, PDE4A, PDE4D, PDE9A, PDGFC, PDGFRA, PDHX, PDLIM1, PDLIM4, PDLIM5, PDPN, PDZD2, PDZD8, PDZD9,
PEBP1, PECAM1, PFDN1, PGAP3, PGD, PGLYRP4, PGPEP1L, PGRMC2, PGS1, PHACTR1, PHACTR2, PHACTR4, PHEX, PHF20L1, PHGDH, PHLDB1, PHLDB2, PHLDB3, PHOSPHO1, PHPT1, PI3, PI4K2A, PI4KA, PIEZO2, PIGB,
PIGN, PIGW, PIGX, PIK3AP1, PIK3C2G, PIK3CG, PIK3R6, PIP4K2A, PIP4K2C, PIP5K1A, PIRT, PITPNM3, PKD2, PKD2L1, PKD2L2, PKIG, PKN1, PKN2, PKP1, PKP4, PLA2G4D, PLA2G6, PLAA, PLAUR, PLCB1,
PLCB2, PLCB4, PLCD3, PLCD4, PLCG1, PLD1, PLEKHA4, PLEKHG3, PLEKHH2, PLEKHN1, PLEKHO2, PLIN4, PLPP1, PLPP2, PLPPR5, PLS1, PLS3, PLSCR1, PLVAP, PLXNA3, PLXNA4, PNCK, PNISR, PODXL, POGZ,
POLE, POPDC1, POU2F3, PPEF1, PPFIBP1, PPIP5K1, PPL, PPM1A, PPM1F, PPP1CA, PPP1R12A, PPP1R12B, PPP1R16A, PPP1R16B, PPP1R18, PPP1R27, PPP1R3C, PPP1R9A, PPP2R1B, PPP3R1, PPP3R2, PPP4C, PPP4R1, PPP6R3, PPTC7,
PRAME, PRC1, PRDX6, PRELP, PRIMA1, PRKCA, PRKCE, PRKCH, PRKCZ, PRKD1, PRKD3, PROM1, PROM2, PROSER2, PRR32, PRR7, PRRC2A, PRRG1, PRRT2, PRRT3, PRRT4, PRTG, PRX, PSCA, PSD2,
PSKH1, PSMC5, PSMC6, PSMD9, PSTPIP1, PSTPIP2, PTAFR, PTAR1, PTCH2, PTCHD4, PTGDR, PTH1R, PTK2B, PTK6, PTK7, PTPN12, PTPN13, PTPN22, PTPN4, PTPRB, PTPRCAP, PTPRG, PTPRH, PTPRK, PTPRM,
PTPRR, PTPRS, PTX3, PURG, PVR, PXDC1, PXK, PYGL, PYGO2, RAB13, RAB23, RAB25, RAB26, RAB27B, RAB3GAP2, RAB41, RAB43, RAB8A, RAD52, RAET1G, RAET1L, RAF1, RAI2, RALA, RALBP1,
RALGAPA2, RAMP3, RAPGEF2, RAPGEF4, RAPH1, RAPSN, RASAL1, RASAL2, RASAL3, RASD1, RASD2, RASGRP1, RASGRP2, RASGRP4, RASSF2, RASSF3, RC3H1, RCCD1, RDX, RECK, RELL1, REPS1, RET, RFLNB, RFPL1,
RFPL2, RFPL3, RFTN2, RGP1, RGR, RGS14, RGS3, RGS7BP, RGS8, RGS9BP, RHCE, RHD, RHEX, RHOA, RHOBTB2, RHOJ, RHOXF2, RHOXF2B, RIC8A, RIC8B, RIF1, RIGI, RILPL1, RIMBP3, RIMBP3B,
RIMBP3C, RIMS2, RIOK2, RIOK3, RIPK1, RIPK4, RMP24, RND1, RNF114, RNF145, RNF146, RNF149, RNF166, RNF39, ROBO1, ROBO2, ROBO3, ROBO4, ROM1, RP2, RPE, RPEL1, RPGRIP1L, RPIA, RPL36A,
RPL36A-HNRNPH2, RPL36AL, RPSA, RRAD, RRM1, RRP12, RSBN1L, RSC1A1, RSKR, RSPH10B, RSPH10B2, RSPH3, RTL3, RTL4, RTN4R, RTN4RL1, RUMY1, RUMY2, RUMY3, RUMY4, RYR2, S100A13, S100A14, S100A16, S100A2,
S100A3, S100A6, S100A9, SAMHD1, SAMSN1, SASH3, SAXO4, SC5D, SCAMP4, SCEL, SCHIP1, SCIN, SCN1A, SCN3B, SCN5A, SCN7A, SCN8A, SCN9A, SCNN1D, SCNN1G, SCRIB, SCUBE3, SDC2, SDC4, SDE2,
SDHA, SDHB, SEC16B, SEMA3C, SEMA4D, SEMA6D, SEPTIN2, SEPTIN3, SERINC2, SERINC5, SERPINB3, SERPINB4, SFSWAP, SGCE, SH3BGR, SH3PXD2B, SHANK1, SHANK2, SHANK3, SHARPIN, SHISA6, SHROOM2, SHTN1, SIGLEC10, SIGLEC14,
SIGLEC6, SIGLEC7, SIN3B, SIPA1, SIPA1L1, SIPA1L3, SIRT2, SKAP1, SLAMF6, SLC10A5, SLC12A2, SLC13A3, SLC13A5, SLC14A1, SLC16A1, SLC16A2, SLC16A3, SLC16A7, SLC17A5, SLC19A1, SLC19A3, SLC1A5, SLC1A6, SLC20A1, SLC22A16,
SLC24A2, SLC24A4, SLC26A6, SLC27A1, SLC28A1, SLC2A1, SLC2A12, SLC2A14, SLC2A2, SLC2A3, SLC2A5, SLC30A1, SLC30A8, SLC31A2, SLC34A1, SLC34A2, SLC35F5, SLC35G2, SLC36A4, SLC38A2, SLC38A5, SLC38A6, SLC38A7, SLC39A10, SLC39A14,
SLC39A2, SLC39A6, SLC3A2, SLC40A1, SLC41A3, SLC43A1, SLC43A3, SLC45A4, SLC46A1, SLC46A3, SLC4A1AP, SLC4A2, SLC4A4, SLC4A7, SLC4A8, SLC4A9, SLC5A1, SLC5A12, SLC5A3, SLC5A6, SLC67A1, SLC6A14, SLC6A7, SLC7A14, SLC7A2,
SLC7A4, SLC7A5, SLC7A6, SLC8A1, SLC9A1, SLC9A3, SLC9A4, SLC9A5, SLC9A6, SLC9C2, SLCO1A2, SLCO1B1, SLCO1B3, SLCO4C1, SLCO5A1, SLIT1, SLITRK6, SLK, SMAGP, SMAP1, SMARCA2, SMCO3, SMG1, SMG5, SMG6,
SMO, SMOC1, SMPD2, SMPX, SNAP23, SNAP25, SNRK, SNTB2, SNTG2, SNUPN, SNX15, SNX16, SNX9, SOCS3, SOCS5, SORBS1, SORBS3, SORCS1, SORCS3, SORT1, SOX11, SPAG16, SPANXN4, SPATA1, SPATA12,
SPATA31F1, SPATC1L, SPG11, SPHK1, SPINK13, SPINT1, SPIRE1, SPN, SPPL2B, SPPL3, SPRED3, SPRYD3, SPTBN2, SPTLC2, SRC, SRD5A3, SRPK1, SRPRB, SRRM3, SSH1, SSH3, SSTR3, SSTR5, ST8SIA5, STAB1,
STAC, STAMBP, STAMBPL1, STARD4, STAT2, STEAP4, STIP1, STK10, STK16, STK17A, STOM, STOML2, STOML3, STRN3, STX18, STX4, STXBP4, STYK1, SUCLG1, SUCLG2, SUMF2, SUN3, SUPT6H, SUSD2, SUSD6,
SVIL, SWAP70, SYK, SYMPK, SYNC, SYNPO, SYPL2, SYT4, SYTL2, SYVN1, TACC2, TACR1, TACR2, TACSTD2, TAOK1, TAPBP, TAS1R3, TAS2R10, TASP1, TBC1D10A, TBC1D2, TBC1D24, TBC1D30, TBC1D8, TBC1D9B,
TBXA2R, TCAF2, TCAF2C, TCHP, TCIM, TDG, TDO2, TDP1, TEC, TEK, TEKTIP1, TENM1, TENT4B, TES, TEX13C, TEX14, TEX55, TGFB1, TGFBR1, TGFBR2, TGM1, TGM2, THBS1, THBS2, THY1,
TICAM1, TIGD7, TIMD4, TJP2, TJP3, TLN1, TLR10, TLR2, TLR4, TM2D2, TM4SF18, TM4SF20, TM4SF4, TM4SF5, TMC5, TMCO5A, TMED8, TMEM101, TMEM108, TMEM121B, TMEM132C, TMEM139, TMEM176B, TMEM183A, TMEM218,
TMEM222, TMEM229A, TMEM237, TMEM245, TMEM252, TMEM254, TMEM258, TMEM266, TMEM268, TMEM40, TMEM50A, TMEM52, TMEM61, TMEM63B, TMEM65, TMPRSS13, TMPRSS15, TMPRSS2, TMTC2, TNFRSF10D, TNFRSF11A, TNFRSF12A, TNFRSF14, TNFRSF21, TNFRSF25,
TNFRSF8, TNFRSF9, TNFSF13B, TNIP3, TNK2, TNNI2, TOGARAM2, TOPBP1, TOR2A, TP73, TPD52L1, TPRG1L, TPRN, TRABD2B, TRAIP, TRAPPC13, TRAPPC14, TRAT1, TRDN, TREML1, TREML4, TRIB1, TRIM16, TRIM36, TRIM38,
TRIM4, TRIM44, TRIM54, TRIM71, TRIML2, TRIO, TRIP6, TRMT1, TRMT10B, TRMT13, TRPM1, TRPM4, TRPM7, TRPV2, TRPV3, TSG101, TSGA13, TSHZ3, TSLIG1, TSPAN15, TSPAN16, TSPAN5, TSPO2, TTC12, TTC17,
TTC7B, TTLL10, TTLL12, TTLL13, TTLL5, TTYH1, TUB, TULP3, TWF2, TXK, TXNDC11, TXNIP, TYROBP, TYW3, UAP1, UBA3, UBA52, UBAC1, UBAP1, UBE2A, UBE2B, UBE2C, UBE2D1, UBE2D2, UBE2D3,
UBE2D4, UBE2K, UBE2QL1, UBE2S, UBQLN2, UBR2, UBTD1, UCN, UCP3, ULBP1, ULBP2, UNC5A, UNC79, UPF3A, UQCC1, UQCC6, USP14, USP2, USP20, USP21, USP29, USP53, UTP20, UTRN, VAMP5,
VAMP8, VANGL1, VASP, VCPIP1, VIL1, VMA22, VPS36, VPS50, VSIG4, VTCN1, VWA5B1, VWA7, WAS, WASF2, WBP4, WDFY3, WDR1, WDR11, WDR12, WDR13, WDR53, WDR6, WDR86, WDR90, WIPF1,
WWP1, XAGE2, XAGE3, XIAP, XIRP2, XPC, XPNPEP2, XPO6, XRN1, XYLT1, YBX1, YES1, YIPF1, YIPF4, YOD1, YTHDC1, ZBED3, ZBTB33, ZDHHC2, ZDHHC20, ZDHHC22, ZDHHC5, ZEB2, ZFP41, ZFP90,
ZFYVE28, ZGPAT, ZMYND10, ZNF10, ZNF18, ZNF185, ZNF2, ZNF227, ZNF229, ZNF276, ZNF277, ZNF337, ZNF397, ZNF407, ZNF474, ZNF503, ZNF510, ZNF571, ZNF598, ZNF599, ZNF646, ZNF655, ZNF688, ZNF706, ZNF717,
ZNF783, ZNF79, ZNF839, ZNG1A, ZNG1B, ZNG1C, ZNG1E, ZNG1F, ZSCAN22, ZSCAN29, ZSWIM1, ZSWIM8, ZYX

Gene class: Plasma membrane (subcellular location)
